# PMC4118469 F1

Organism: Homo sapiens
Source: Enrichr library PFOCR Pathways 2023
Set type: genes read from a pathway figure of a published paper
Resource: https://pfocr.wikipathways.org/

Genes (9):
FBP1 GAPDH GAPDH-PS15 HTRA2 LRRK2 MAOB PINK1 SIRT2 TRAP1

Study: PMC4118469
